# TYD (HMDB01274)

Organism: Homo sapiens
Source: Enrichr library HMDB Metabolites
Set type: enzymes and proteins linked to a metabolite
Resource: http://www.hmdb.ca/downloads

Genes (14):
NME6 CANT1 NME2 ENTPD1 NME7 ENTPD3 DTYMK UCK1 ENTPD8 NME1 TGDS UCK2 NME4 UCKL1
